Acute Lung Injury_Whole blood_GSE10474
Homo sapiens, Harmonizome dataset GEO Signatures of Differentially Expressed Genes for Diseases

Study: GSE10474
Link: http://www.ncbi.nlm.nih.gov/geo/query/acc.cgi?acc=GSE10474
Set type: disease perturbation
Association: gene-disease associations by differential expression of gene following disease perturbation
Measurement: gene expression by microarray

Increased expression (300):
KLRG1, GLYR1, GALR3, OR7E156P, SLC6A12, CACTIN, CCDC85C, LAG3, PPARG, BSN, BACE2, APOLD1, RASSF4, RBM19, SLC38A5, LANCL2, AXIN1, NPHP4, HSD11B2, CACNA1H, CST8, GFOD3P, ABCB8, MTHFSD, ERBB2,
MCC, KDM4A, OCRL, FASLG, TCTN1, NODAL, ELOVL6, FHIT, NXPH3, PPP2R2B, CRNN, LGALS4, GTF2IRD1, PCBP3, GALK2, FBF1, DEFA5, ENTREP1, KIF5A, CCT6B, TNFRSF6B, POLR1G, DLL3, SDS, H3C6,
MICALL2, KHK, MED24, B3GNT1, PIMREG, LINC00574, CIT, SAYSD1, ATG10, NPHS2, RAD51D, ZMAT4, CRB1, H4C3, EXTL2, MCHR1, SRR, BEGAIN, CLPS, CAMK1D, USP19, KRT33B, DHX35, RUSC2, MYO5C,
ATP6V1G2, RHPN1-AS1, EPPK1, EMP2, SLC7A9, CDT1, GPR52, S100A13, MCF2L-AS1, PRDM11, EEF2KMT, UBQLN3, TTC23, PCDHGA10, SPHK2, QPRT, TRAV8-3, PALM, IRF6, SFSWAP, ZNF665, SSTR4, AICDA, TFCP2L1, WNT1,
LAMA1, ZNF629, ACTR8, TUBD1, YPEL1, SLC17A4, PLEKHH3, GBF1, SPMAP2, KIF20A, ACVR2B-AS1, CRYBB1, WIZ, OR10H3, ANKRD6, LRFN3, TIAM2, KCTD13, LOC100131532, SLC22A13, ZNHIT2, HSF1, CHRM2, TREX2, KIF13B,
MLLT10, LMTK2, RHOBTB2, ZNF264, CTF1, NEUROD2, CHD2, PHYHIP, SNRNP70, KLHL26, GAB3, SMAD7, MTNR1B, C1orf216, TOP3B, TTTY15, ADRA1B, FAM76A, PRPH2, CHST4, CBY2, ALDH8A1, SOX18, LETM1, TEKT2,
MID2, P4HA2, OR2C1, DISC1, CHST3, ICAM5, PRELID3A, TNNC2, LRFN4, PALB2, ME3, SLC27A5, TGFBRAP1, PCDHA10, CHST10, ERVH-6, DRD4, KCNK2, TRIM45, TTC12, UNK, SP1, OVOL1, PAK6, DNASE1L2,
COQ7, PIGZ, LOXL2, SSTR1, BTNL2, KCNC4, BTBD9, PORCN, SACK1F, CDX2, SLC7A2, CIDEA, CCR9, SLC6A5, TBC1D5, SIM2, GPR31, NYNRIN, CAMK2N1, GJA5, C14orf132, HTR1A, PPP1R13L, SOCS7, H2AC4,
KRT2, CRYGB, AVP, RPAP1, LYZL6, ZFR2, PRLH, FOXB1, SLCO2B1, SIX5, GKN1, SLC6A3, TCEA2, MOB3B, RPA4, SMO, CHRM4, KIT, BMP4, SMAD9, KIF17, FOXN1, ERCC4, ANXA2P3, SATL1,
COQ6, ALOX12P2, PSG6, FGFR3, TUBGCP4, DNASE1, SERPINA4, SMYD5, HIPK3, COBL, CMKLR1, CDH3, DEPDC1, SLC22A2, SMAD5-AS1, IFNA14, ATOH1, PARP3, GML, MGC2889, SCNN1D, GABRD, UPK1A, KLHL36, TGFBR1,
LDOC1, PHKG1, GUCY2C, CBX2, STXBP6, CCDC177, RFX1, ZBED4, ACTR3B, OR12D3, BET1L, GNAT2, NOL3, NEK11, CHRM3, GDF9, UFL1, HOXD4, GUCY2D, CPNE6, DLK1, ZNF557, ASH1L, FGD1, GTF3C4,
SLC16A2, EXOC5, KIR3DS1, OR6A2, APOC2, NT5DC3, RFWD3, TSPAN1, FZD4, SLC2A9, ARIH2, CSHL1, SLC47A1, SOX21, ERCC8, HABP2, ATP7B, CHST5, PC, SLC1A7, XYLT2, CORO2A, CCNT1, PYHIN1, TBR1

Decreased expression (300):
HOOK2, PPP5C, CHIA, MT4, CTAGE9, CHEK2, DEAF1, GDAP2, LINC00667, NOCT, GPNMB, H2BC17, SMAGP, PRICKLE3, CRYBB3, TPPP3, NALF2, FXYD7, MIR9-1HG, H3C8, CIDEC, ZNF93, TCEAL1, SMUG1, PZP,
DSTNP2, SALL2, ASIC3, RAMP3, MAPK7, OR7E47P, MYL2, FOXF1, DGKQ, GSTM4, BYSL, MTFR1, NELL1, DGKG, LRRK1, WDR4, CACNA1B, EPB41L2, HAS1, CLEC1A, CEP164, MORC4, UTP20, TMEM97, MYOZ3,
ETS1, KCNK13, LDAF1, RNF208, RBP4, CCR4, NAB2, RPRM, C3orf18, ZFHX2, HSPB6, NYX, NCAPH, SCGB1A1, LACTB2, VPS33A, PDP1, SOAT2, PRG3, YY2, PSG7, INHA, FA2H, GPATCH2L, GAGE6,
FGF17, CYP17A1, LRRC32, PRDM5, HOXB5, MYO1E, PODXL, GPATCH2, DUSP14, SLC67A1-AS, SPATA6L, PDYN, IL9R, CEP72, ARSF, H2AB2, CST5, FJX1, HSD17B3, ZNF253, NTNG1, NOTCH4, PTK7, C5, P2RY2,
RASAL1, PDE6B, KRT75, DDN, MRNIP, ETNK2, DCHS1, SMTN, PHAF1, ZW10, GAGE3, FGL1, CCL14, MCAM, ZNF430, PLA2G4C, MIER2, KLF15, IL12RB1, GPR132, SARS2, PTGER1, ULK2, FRAS1, STATH,
TSKU, DLEU2, PRKG2, BCL2L11, TRPM8, RAD54L2, DLX6, MMACHC, USP22, KLHL4, ASAP3, FNTB, SERPINF2, FN3K, GRM2, CLCN4, ZFYVE21, CHRND, SPA17, RPL6P17, ANKRD40, HACD3, MXRA8, CD5L, KIF4A,
RCL1, GDF1, KIAA0319, PLA2G2A, AURKC, SFTPC, C12orf56, NAALADL1, TRIP10, ESS2, NOS1, CNR2, HMGB3P1, GRIN2D, ATP8B2, KLK13, CHRNB1, ACSM5, WDR25, PGLYRP4, MYO1A, HTR3A, RPL3L, SIKE1, CACNA2D2,
CA9, ACSF2, STRA6, POLA1, GAS8-AS1, CHST8, OCLM, EML2, CA8, DKK4, GSTT1, NEK3, ENTPD2, TTF1, ACVR2A, RRBP1, HDAC11, THRB, GHSR, SLC49A3, TNNT3, YWHAH-AS1, STARD13, ANKRD11, KLHL32,
TIPIN, HOXA5, GRTP1, ENOX2, MMP19, TGM5, SLC22A5, MBTPS2, SACK1E, P2RY11, CASR, EFNB3, KREMEN2, SPEG, KLF13, PLXNA3, MFSD12, LOC100506571, RHBDF1, H1-3, ZNF85, AP1M2, ARHGAP29, GLI1, SCN2B,
PFN2, SH3BGR, CNR1, GABRR2, KRT16, NEIL3, UTS2R, SENP2, ELK1, GPX3, HTR1D, ZNF576, STAP2, MPI, SMG9, TYR, DIPK2B, ADGRG2, FABP4, FTH1, LEFTY1, CCL13, P2RX6, CDK5R2, RGN,
BMP15, LMCD1, MBL1P, CRY2, TACR2, SPACA9, DAGLA, PRR7, ZNF35, AHCYL2, RAB35, TRDMT1, KCNC2, NME7, LAMB3, COL4A5, RAP2A, SERHL2, CYP26A1, KCNMB3, SIX2, LINC00652, GFPT1, LHX5, SEMA4G,
ABCG5, NKX6-1, KLK10, TPX2, ZNF507, N4BP2L2-IT2, DLEC1, TANC2, FBXW4P1, TUBA1B, LIMS3, ZDHHC14, UNC13B, TEX30, RXFP3, GTF2H4, TMEM108, TMEM161A, TREH, TSEN2, EXOSC2, RXRG, TUBA1C, RBM34, NEU3
